Organism: Homo sapiens
Source: DisGeNET, all sources
Class: Neoplastic Process

Score below 0.1, mostly text-mined (169):
VEGFA, CD274, HIF1A, ARR3, CASR, CXADR, PRKAR1A, SPG7, NR1I3, TRIM13, SETD2, CXADRP1, IDH1, ERBB2, NTRK1, AKT1, CEACAM5, ATN1, EGF, MCAM, MCL1, MMP9, PIK3CD, PIK3CG, TPM3,
STAG1, CHPT1, DHDDS, MIR21, ADA, ADORA2A, PARP1, AGTR1, ALK, ALOX15, BCL2, BRAF, CASP1, CASP8, CAT, MS4A1, CD44, CD69, CDKN2A, CSF1, CSF3, CSNK2A1, CYLD, DDIT3, DPYD,
DUSP7, EGFR, EIF4E, EPHA3, ERBB3, EZH2, F3, F10, PTK2B, FGF2, FN1, FOLH1, FUS, XRCC6, GABPA, NR3C1, HGF, HLA-DRB1, HSPD1, TNC, IDH2, IFN1@, IFNA8, IL4, TNFRSF9,
IL17A, INSR, ITGAE, KDR, KIT, KPNA2, STMN1, LOX, MBL2, MDK, MEF2D, KMT2A, MMP1, MMP2, MTHFR, MYCN, NFE2L2, NPM1, NT5E, PRKN, SERPINF1, ABCB1, PIK3CA, PIK3CB, PIM1,
PLG, POU5F1, PPARG, LGMN, PTGS2, PTPRC, ROS1, CXCL12, SHMT1, FSCN1, SRC, STAT3, TAT, TLR1, TP53, TYMS, WT1, MLLT10, PPM1D, KLF4, LONP1, ABI1, HDAC6, MSLN, MYL9,
PRMT5, HPSE, MLLT11, RASSF1, BRD4, PART1, PRPF31, NOC2L, ACAD8, DKK3, PDCD4, ICOS, NOX4, HSPA14, KRT20, DLL4, MED18, FBXW7, UNC45A, TMPRSS4, CD248, CD177, VASH2, PDCD1LG2, HAVCR2,
MTDH, RBM45, BTBD8, USP17L2, USP17L9P, MIR100, MIR10B, MIR155, POU5F1P3, POU5F1P4, USP17L24, USP17L25, USP17L26, USP17L27, USP17L28, USP17L29, USP17L30, ALL1, H3P10

Disease: Childhood Solid Neoplasm
UMLS: C0279068
